Organism: Homo sapiens
Source: miEAA, NPInter mature

microRNAs (1):
hsa-miR-106a-3p

microRNA set: AC018705.5
